astrocytoma
Homo sapiens, Harmonizome dataset DISEASES Text-mining Gene-Disease Association Evidence Scores

A glial tumor of the brain or spinal cord showing astrocytic differentiation. It includes the following clinicopathological entities: pilocytic astrocytoma, diffuse astrocytoma, anaplastic astrocytoma, pleomorphic xanthoastrocytoma, subependymal giant cell astrocytoma, and glioblastoma.. Neoplasms of the brain and spinal cord derived from glial cells which vary from histologically benign forms to highly anaplastic and malignant tumors. Fibrillary astrocytomas are the most common type and may be classified in order of increasing malignancy (grades I through IV). In the first two decades of life, astrocytomas tend to originate in the cerebellar hemispheres; in adults, they most frequently arise in the cerebrum and frequently undergo malignant transformation (MeSH).|Neoplasms of the brain and spinal cord derived from glial cells which vary from histologically benign forms to highly anaplastic and malignant tumors. Fibrillary astrocytomas are the most common type and may be classified in order of increasing malignancy (grades I through IV). In the first two decades of life, astrocytomas tend to originate in the cerebellar hemispheres; in adults, they most frequently arise in the cerebrum and frequently undergo malignant transformation. (From Devita et al., Cancer: Principles and Practice of Oncology, 5th ed, pp2013-7; Holland et al., Cancer Medicine, 3d ed, p1082) (Experimental Factor Ontology, EFO_0000272)

Set type: disease
Association: gene-disease associations from automated text-mining of biomedical literature
Measurement: association by text-mining

Genes (1201):
IDH1, TP53, PTEN, EGFR, MGMT, PROM1, DNMT3B, GFAP, AKT1, NES, IDH2, OLIG2, VEGFA, KIAA1549, CDKN2A, STAT3, MTOR, NF1, MDM2, CASP3, MMP2, SOX2, IL13RA2, COX8A, TNFSF10,
PDGFRA, TNC, MMP9, CDK4, MELK, BIRC5, DMBT1, MET, BAX, IL13, SYP, FLT1, GLI1, HIF1A, FN1, MIR21, PCNA, NOTCH1, TNS1, PARP1, PTPRZ1, IGFBP2, BCL2L12, KDR, PRKDC,
RAC1, BCL2L1, TYRO3, RAC3, FGD1, ANXA5, CSPG4, CD44, ATP23, PTN, PDGFB, ADGRB1, DIABLO, FGF2, H2AX, SRC, CCND1, CDKN1A, EPHA2, TERT, HRAS, SMUG1, PLAU, CASP8, RTEL1,
TGFB2, MIB1, CCDC26, CXCL12, MIR221, TGFB1, MIR10B, NANOG, JUN, HDAC9, ATF5, ABCG2, CASP9, IL2, FABP7, HSP90AA1, ABCB1, MIR222, HGF, COL18A1, YEATS4, MXD4, H3-3B, H3-3A, ERBB2,
BMI1, RPS6KB1, SHH, CTSB, CDC42, IFNB1, RICTOR, DLL3, HBA1, PDCD4, CHI3L1, HBA2, MSI1, TNF, FGFR1, ENO2, MIR137, CAB39, GJA1, CD34, BCAN, PHLDB1, DES, MIIP, PHF3,
FASLG, NDRG2, SRSF1, FPR1, AIFM1, NF2, ZHX2, EZH2, IL1B, NEURL1, CHI3L2, ROS1, PDGFRB, MSH6, NOTCH2, EFNA1, NRP1, TOP1, CDKN2B, RB1, PIK3CA, ILK, PMS2, ST8SIA3, HPD,
TACC3, NOTCH2NLA, CDK6, MIR145, PLK1, FABP3, PRND, QKI, FAM131B, MLH1, CD4, CD68, PTPN11, ATM, BECN1, GLIPR1, PTGS2, IL4R, LRIG3, PTPRD, SEBOX, PIK3R1, XIAP, EEF2K, CDH5,
CHEK1, CDK2, CA9, EIF4E, CXCL8, EMP3, EGR1, ERBB3, GLI2, UBA52, ANGPT2, GLI3, CAV1, F8, SEMA3G, LRIG1, ST8SIA1, NFKBIA, CRYAB, CSF2, IGF1, ID4, IGF1R, PHF20, DNTT,
FGF1, GAPDH, ERBB4, IQGAP1, FOS, CCNB1, RPGRIP1L, MSH2, LRIG2, L1CAM, STAT1, CDH2, MAPK3, STAG2, IL6, RET, F3, RASL10A, TSC2, AJAP1, PTPN12, FER, TIMP1, BSG, RBFOX3,
EIF4EBP1, ING4, WNT2, MIR210, NCAM1, MYC, GLS2, RHOB, CEP15, APOOL, SBK2, ASPHD2, KLHL30, GLI4, LGALS1, MBTPS1, GLB1, OLIG1, PKM, ATOH8, HEATR1, CTSS, THBS1, EIF2AK3, IL4,
PRKD2, PIK3C2B, RAMP3, TFRC, HSPA4, AKT3, IDO1, CCN1, MXI1, SPARC, NFIX, MDK, GTPBP2, LGI1, ATRX, SH3GL2, MTAP, LRRC4, MKNK1, PCDH18, PAX6, FOXM1, H3-7, MERTK, FGFR2,
SOX10, TIMP2, ASPM, DAAM1, CDKN1B, PTCH1, HK2, RSL1D1, PODXL, MIR10A, FMNL2, CHMP2A, AQP4, EPAS1, CDK20, NKX2-2, LDLR, AKT2, ATG5, WEE1, DLL4, BICRA, BCL2L11, AXL, RPL37A,
MAML1, STIP1, SLC2A1, RAD51, CXCR4, GSK3B, MKI67, SPHK1, FMNL1, ASIC2, SMO, KRAS, MMP1, ECT2, TAC1, SPP1, BCL2, AGAP2, TNFRSF10B, PIAS3, DAAM2, NGB, HLA-A, AEBP1, PMEL,
ANXA2, VCL, TSPO, MCRIP2, RAP1B, NUP107, CST9, STOML3, PLG, HOXD10, GRID2IP, ADGRB2, RNF32-DT, IL1A, IGHV3-30, DGKI, DECR1, ADARB2, IL13RA1, ING1, RAMP2, NEDD9, MIR17, NRAS, IFNA1,
CDH1, GSTA4, JAK1, MTDH, MIR181C, FOXP3, WT1, ATAD2B, CASP7, UPRT, TOP2A, VWF, CFH, BDP1, BEX2, GNAS, CAMTA1, CALCRL, GSAP, ICAM1, CRK, ADGRB3, JAK2, GSTA3, CCN3,
GSTA2, KLRK1, SLC35E3, CDKN2C, CBX7, ZNF207, GSTA1, CARS1, HEY1, DIAPH2, YBX1, NFIC, HBEGF, PRKCH, PTER, POLR2D, ATG7, BIRC2, ALK, FOSL1, HLA-B, DAXX, NGF, ANGPT1, AURKB,
TNFRSF12A, RAB31, POLD2, FUT4, NDRG1, CCND2, RIOK1, ARHGAP21, CCL2, VCAN, HSF1, C1QTNF8, HES3, VAV3, SMAD2, PDPN, IRGC, TRAF3IP3, CCN2, BIRC3, MAP2, USP15, APOD, HRK, ASIC1,
FGFR4, ID1, FASTK, RYK, IGFBP4, FMNL3, NTN1, MMP7, MPG, MIR190A, AKR1C3, SLC1A2, CDH11, TACR1, ABCC3, WIF1, BUB3, OSM, MMP16, DDR1, PRKN, CKAP2, FOXG1, TAP1, RPS6,
PACRG, MBP, TCTN1, MDM4, NCAN, MAGEA2, BCCIP, NELFB, IL24, EPHA3, DIAPH1, NRP2, APAF1, SMARCB1, SLITRK3, AGO2, SNAI1, CYP3A4, WWOX, LRRFIP1, MAST3, UGGT2, MAPK14, TXN, NOTCH4,
PXN, PLCG1, GPM6B, STAT5B, PRDX4, ADGRL4, ATF3, USP10, ADAM17, MAPK8, FOSB, MIR95, HLA-C, TCF7L1, CD70, DUSP4, SCGN, PLEK, P2RY4, RECK, FAM133B, RIOK2, PRDX1, IGF2BP3, ENPP2,
RPS6KC1, HSP90AB1, DCX, AGAP1, GATA6, CD151, SLC6A1, SOX21, EDNRA, RPS9, CCRL2, TMSB10, USP17L2, UGCG, TSGA10, CEP350, NECTIN1, NTN4, TF, ERCC1, MYT1L, MAPK1, CACNG4, STIM1, PRDX5,
SARS1, SPRED3, PGF, CDK7, REST, GNS, RFX1, PPP6C, MAP4, CDC25C, LSAMP, STK11, TXLNA, FHOD1, ARF4, B4GALT5, ITGA2, LAMP1, ALDH1A3, ENPP5, HDAC7, CREB1, CD274, NT5E, MIR93,
FSTL1, KLF6, MCM7, SGPP2, MIRLET7D, CDK1, INA, PAICS, ACTL8, RASSF1, AQP9, PLEKHB1, HNF4A, BNIP3, DKK3, ULK2, MMP3, ADD3, B3GAT1, CYP2B6, BUB1, P2RY14, ANKS1A, PDGFA, S100A9,
BCKDHB, MAP1LC3B, DOCK2, GBP1, DMXL1, BMX, CD81, SLC5A7, RAD17, ABCC1, SLC38A5, HAAO, TIMP3, CDC20, HGFAC, NCKAP1L, ODC1, CHST15, RPTOR, LAMA4, EPHA5, ACTB, SEMA3B, CCNK, LYN,
KLHL9, PPFIBP1, CXCR1, RELA, CYP27B1, CALM3, CALM2, TNFAIP3, IGFBP7, PPP1R12A, IGF2, MAGEA3, HLA-E, FBXO17, ANXA7, ADM, ID2, FRAT1, FADD, TSC1, CALM1, UNC5B, ITGAM, ZFX, ROBO1,
GDF15, DUSP5, RTP1, GSTT4, SHARPIN, GSTT1, LHFPL3, CCNG2, GLUL, VCAM1, BNIP3L, NOX4, PCDH11Y, PTBP1, SLC16A3, NOP53, CENPU, FERMT1, ADGRE5, SULF2, THY1, PDS5B, SH3BGRL3, SERPINE2, TRIM11,
DEPP1, BMP4, SST, IGFBP3, PTK2B, ACTG1, PBXIP1, EIF3M, KCNJ3, POFUT2, ALB, PITX1, STARD13, CDKN1C, BRDT, FOXO1, DIS3L, DNAH8, CD276, FBXL15, ZBTB46, LAMB2, ASAP3, NCKAP1, PTPRN2,
BTBD2, MDC1, FBXW7, RTKN, UBE2J1, CTSL, CD93, HLA-G, ITGB1, MAML3, DOCK9, NHERF1, BEX1, BCAT1, ETS1, SLITRK2, TENT2, COL4A2, TGM2, DOCK1, CXCR2, GSTM1, KCNG2, KCNN4, SKP2,
NKIRAS2, HNRNPC, STT3A, TIE1, SEMA3F, SOCS3, DCK, CBX6, EIF3A, TYR, GSR, JPT1, SP1, CPA4, HOXA10, STIM2, WNT1, VEGFB, GRP, UNC5A, TNFRSF1A, CD248, FHDC1, ZMYND10, NUMB,
ARHGDIA, MYCN, PDGFC, YWHAH, NR1I2, TUBG2, CELA3A, DDIT3, HMGB1, ESPL1, ALPL, CTDSP2, HDGF, EME1, SLC13A5, NDRG4, PCDH11X, CD163, PEA15, PDS5A, HILPDA, SHC3, HNRNPA1, ZEB1, MADD,
NCF4, KAZALD1, ZGPAT, PPP2CA, MYO18A, GDNF, TES, HNRNPR, AURKA, HMMR, TACC1, PRELP, BCAR1, ATP5F1C, HMGB2, SEPTIN7, KCNK15, HMGA2, CHST1, ZBTB20, DNMT1, CYGB, UNG, NUPR1, EPHB4,
NRN1, FOCAD, ALPG, ALPP, GADD45A, CENPF, MAF1, CD46, SATB1, EPHB2, AXIN1, TFPI2, MYBL1, XRCC6, TNFRSF19, ULK1, CSTB, CCNE1, PRC1, NEO1, FOXN1, NOB1, SDC2, ID3, SLITRK4,
DUSP11, CTTNBP2, NUCLEOLIN, VIM, SLITRK5, FSD1, HES6, FGFR3, ANXA1, FOXO3, FNBP4, ANAPC10, RTP2, EDA, MYO18B, SYNCRIP, OS9, FSCN1, MAGEA1, RASAL2, KLF9, NGFR, DEFB126, HYOU1, PLXNB2,
NEK8, PHF5A, FSCN2, ADAM19, MVP, GREM1, ATG2B, STAC, TSPYL5, LGALS3, TOP3A, SEMA3D, OXCT1, EFNB2, ENO1, HOXD9, TYMP, LIMK2, MMP14, PPARA, LIMK1, IFNA21, MPST, L2HGDH, FZD9,
CETN3, MCM2, MUC5B, CCK, JAG2, PLXDC1, PTPRB, HSF2, CISH, AQP1, GAP43, FEN1, SAPCD2, MIPOL1, CLCN3, XRN1, MAPT, MAP4K4, ASL, FMN2, RAD51B, FUS, LCK, PPP1R15A, MDH2,
PIN1, HNRNPL, PSMD3, HOXA9, GHRH, NTN3, ARHGEF26, TSC22D1, F11R, RAB3IP, TUBA1A, GRIA1, SEMA6B, EMC10, PTPN4, TRIM3, TOP3B, ETS2, COX6A1, VEGFC, MAST2, IFNA17, AIF1, INPPL1, RMDN3,
CLEC2D, MYB, PPARG, GALNT13, SEC61G, MDH1, FYN, CCDC80, HSPA9, SFTPD, SLC7A5, DOCK6, CHKA, GSX2, KNG1, SOD2, PLAGL2, ADGRE3, PHF19, ZFHX4, KLF4, KCNH3, ZNF296, HK1, ULBP2,
GTF3A, CCNO, GRIA4, PDGFD, TUBG1, SPHK2, PPP1R13L, WNT5A, APEX2, CTSD, CREB3, LAP3, JAG1, SLC16A4, XRCC4, PTPA, STAT6, AIM2, RTN4, DDX43, LIG4, VOPP1, RASA1, RBFOX1, NR2E1,
EFEMP1, ITGA7, PRPF40B, SMAD4, BNC2, TNFRSF6B, SAR1A, GAST, ZNF629, ZNF569, ZNF763, ZNF501, ESR1, EZR, TARBP2, RHPN2, GSTM3, HSD3B7, RAP2B, ADGRG1, HJURP, SCNN1D, TRADD, TANK, KIF11,
SRGAP2, ITGA6, RFX3, FMN1, DKK1, TGIF2LX, NDUFAF2, RAB1B, KCNH1, CAMK2B, MX2, SEMA3A, RIMS2, SART1, MT1A, CD109, EFNB3, KIF16B, B4GALT6, LIFR, ZNF44, SLITRK6, S100P, YWHAE, METTL13,
INPP5A, CALD1, TYROBP, IGFBP5, TCFL5, S1PR2, DDX47, CBX8, CD74, CARD6, ARF3, ENG, IL10, CAT, MAGEC1, ORAI1, LZTS2, DUSP6, GALC, NFE2L2, CDH13, RNASEH2A, KLHL2, CST4, APIP,
RRAS, HPGDS, SIRT1, PRF1, NTM, SCRT1, CALY, BCL7A, PBX3, CNTNAP1, MLX, FUBP1, METAP2, DOCK8, TAT, CTPS2, MEGF6, NFIB, LHFPL6, SYCP3, FGF19, GAGE1, GAGE12I, CALR, MON1A,
DSC1, MRI1, CYP2C18, ASCL2, AP1AR, OAS3, SRGAP3, ACSM2A, CP, DCTN2, MATN2, SPOCK1, MIF, BUB1B, CDC25B, FREM2, HLA-DPA1, HOXA5, ALDH1L1, BRAF, FCER1G, FSCN3, ACKR5, BTRC, TRPM3,
CYP4B1, CCKBR, KLRB1, CTPS1, HCK, PTGS1, CHEK2, PIK3R2, SOX6, FCGR2A, ERCC2, CLU, GALR1, SOX9, GALR2, GJB2, CD24, PTK2, MIR25, LMAN1, ANXA6, NTRK2, BCR, FANCB, OAS1,
IFIT1, ETFA, HVCN1, FRS2, PPIG, ATP6V0A2, CCND3, FCGRT, ITK, TIPARP, FPGS, POR, CHGA, FMOD, NEUROG3, DCLK3, ONECUT2, RANBP9, CSN3, HIC1, TSKU, CCKAR, ADAMTS3, CST3, CD8B,
CRLF1, CTTN, A2M, S100A6, TRAF3, EEF1A1, SAG, CEACAM1, HLA-DPB1, ADAMTS4, BCHE, ITGAV, TBX1, PRMT5, ARHGEF7, BCL6B, VASN, PIK3C2G, TRIP6, GABRA1, DAO, CPEB4, STK17A, TGM1, MYL2,
PENK, AFF2, ABCC4, HSBP1, SEPTIN14, LRP1B, DAP3, PTPN3, OIP5, DCUN1D1, PFKFB4, SERPINB11, ANGPT4, NNAT, ABHD2, TGFA, SLC2A4RG, MAP3K20, RNF135, PSMC6, BCL2L13, CLK1, JUND, SERBP1, MELTF,
SLC13A3, BDH2, CTLA4, ELAVL1, EPM2AIP1, SH3GL3, MAGED4B, MAGED4, TRDMT1, EXOSC4, GSX1, ZBTB18, FILIP1L, FKBP14, CX3CL1, PHC2, SGCA, PROK2, SLC44A1, SLC26A11, PPP1CA, F2RL1, GALNT15, TRAF2, VBP1,
BID
